# FOSL1_K562_hg19_2

Organism: Homo sapiens
Source: Harmonizome dataset ENCODE Transcription Factor Binding Site Profiles
Set type: transcription factor binding site profile
Association: gene-transcription factor binding site profile associations by binding of transcription factor near transcription start site of gene in cell line
Measurement: transcription factor DNA-binding by ChIP-seq

Genes (1077):
ARHGAP12, TMPRSS11F, SBK3, NARF, AHI1-DT, UBXN4, USP12, ECH1, MAN1B1, DENR, KIF20B, TCAP, CAPN2, COQ8B, NDUFB10, XXYLT1, PTGR1, DYNC2I1, F3, ARID3B, PPP1R15A, EXD3, GPR137, CRLF3, NDUFC1,
RNU12, SPAST, TM9SF3, MIF4GD, GNPDA1, SERINC5, CENATAC, DUSP14, TMEM222, HEXA-AS1, SLC25A42, TPTEP1, BACH2, SHC1, KLHL40, MFN2, PXK, RNF34, PRECSIT, DENND5B, OGT, CCDC121, TNFAIP3, ZNF579, LOC100506801,
ALKBH8, SCARNA27, SNORD55, HASPIN, FOSL1, SEPT5-GP1BB, PPP1R14B, RPL23A, ANKHD1, YDJC, STK40, IL15RA, KDM4C, SNORD96A, CARD6, MAST2, GNAZ, MCOLN1, SNHG7, DNPH1, ZBTB7B, PFN1, TMEM234, SRXN1, WASH2P,
GDE1, LOC100129148, SLC37A3, SLC6A5, TUBB6, AP5Z1, CBX3, ZC3H12D, PMF1-BGLAP, BORCS7-ASMT, WRNIP1, ADGRF2P, ROCK2, PSAP, TSEN54, TFE3, ERLIN2, FIBCD1, SLC25A3, TNFRSF1B, MIR663B, SPHK1, SIPA1, SHARPIN, SEC14L1,
KIAA0513, TBK1, SNORA10, SNORD1A, ZNF280A, ARL16, TANGO2, MICALL2, VCL, DCAF11, PPIL6, TMPPE, MRPS16, RPS8, LOC100506746, PLEKHO1, MIR4692, SPMIP8, CLTC, SAMD10, DAGLB, CRTAP, DRC8, PALD1, TSPOAP1,
AFF1, GTPBP3, KBTBD6, GPN1, FTL, ISG20, NR1D1, RPN2, TPM2, AQP3, COL6A1, ANP32B, MIEF2, AHI1, LMNA, NFE2L2, PSMD4, RTN4, PSAT1, GUSB, ADGRA1, MAP7D1, ANKHD1-EIF4EBP3, S100A2, RAB30,
PDE4A, ANAPC2, RFX1, VWA5A, ZNF623, FNBP4, ENTPD2, JAK2, GLUD1, SLC25A23, MXI1, C8orf58, MIR22, HINT1, EIF3J, KDSR, ST7-AS1, PIM1, NT5C2, KSR1, SSH2, DEDD, PPP1R13L, PTPN21, CDK4,
SNX1, MNT, MIR2277, LOC729506, EP400, CRYBB2P1, H3-3B, FXYD2, NEURL2, MIR1976, MYH16, MAD2L1BP, IDH3A, WDR37, KRT19, SLC39A10, LOC100287036, ACSF3, TCF12, DHRS3, MTMR4, TMEM14A, RPAP3, ZNF524, YPEL1,
CDC42BPG, KLHL22, TUBB3, B3GALNT2, POGLUT3, ZMYND10, PRPF40A, DDIT4, KRT79, MIR4252, TP53INP2, CAV2, SH3BP2, SERTAD1, IRF2BP2, SLEAR, TMEM43, SCFD1, MNX1, PDIA4, LRRC8E, TRPV3, THOC1, TKFC, AZIN1,
PCGF6, HES4, PRSS42P, TPP1, NPLOC4, ACTR1B, ZNF233, N4BP3, RPS6KA1, TASOR2, LOC440028, ATL2, CMKLR1, ANKRD30BL, LOC100505795, TFAP2A, UPP1, MSRB1, PERP, IRAK1, VEZF1, HOXC10, LAMC1, BORCS7, LINC00339,
TCEANC, KBTBD7, HDLBP, LOC145783, EFCAB11, PMS2, C11orf68, MROH8, P3H3, TMEM179B, CCDC63, RIN1, ST7-OT4, SP140L, MZT2B, ARL6IP4, VAT1, HJURP, MIR3191, SNORA17A, CEP85L, GADD45A, MFSD12, EEF1A1, UNK,
HEXB, LINC00239, CD63, C9orf43, E2F4, POLL, P4HTM, STOML1, PSMD9, CRKL, MIR1207, SNAP29, MFSD11, DIAPH1, CTNNB1, STX3, ZNF697, PPP1R9B, ZFAND6, MAGI1, GTPBP4, DYSF, CGB1, MIR663A, MSMO1,
LINC01011, SLC25A19, MMP19, GALE, DPCD, ABCA15P, FGF9, VPS9D1, EZR, GSE1, SMCO4, RAD54L2, BTBD19, UBALD1, PPP2R5B, GPX4, CIAO2A, CITED2, FIZ1, MPV17, STK10, MIR4492, CSRNP1, PLEKHA8, BLVRB,
CCDC120, PTP4A2, ENO1-AS1, RARG, LOC644961, INTU, FURIN, CABLES2, GNPTG, DDIT3, LPXN, FAM184A, C11orf71, PAXX, EIF5, PSTPIP2, LASP1, TMEM245, MIR17, AKR7A2, MIR4738, SCRIB, SEPTIN1, HBEGF, SNHG20,
SLC12A5, AIM2, PLK4, CD247, SLC66A2, FAM131A, HBQ1, MAFG, LNX1, PRDX1, GABPB1, SLC66A1, MIR3687-1, USP38, RTL6, ENSA, MIR3190, BFAR, HKDC1, LSR, CYFIP1, PGRMC2, MIAT, TFPI, ATF4,
SLC25A10, NFATC2, AIF1L, NFX1, DNMBP, CCDC50, FOSL2, AIMP2, MICALL1, TUBA1C, ADAMTSL2, FADD, XPOT, MCRIP1, HAGH, FAM167A, MAD2L2, TMC8, ORAI2, RBM25, TM4SF19, SGMS2, B4GALT5, UBE2F-SCLY, RARA,
SUPT4H1, ILRUN, GTPBP2, NAGS, SLC4A11, ARL8B, ENO1, HIRA, LOC100131496, FCRLB, KAT5, ZNF174, SLC35G2, NUDT3, BAX, ABHD2, APPL1, FASTKD2, EIF3I, SCAMP2, EXOC3L1, MIR210, H4C2, OTOP2, LOXL1,
SAYSD1, TLR6, P3H4, ZNF235, MIR718, KHDC1L, PSMA5, GPR4, MRPL46, KLF6, HGS, COL7A1, MRPL39, MIR3648-1, KRT8, ECPAS, NUDT9, U2AF1, SERPINH1, DGCR6L, COL16A1, DCAF10, MBLAC1, MRPL40, LINC00273,
ZNF76, SNX29, SNORD46, SLC26A6, POLE3, VDR, ENO2, BFSP1, RBBP8NL, RHBDF1, CORO6, SUMF2, SMPD4, MAPRE3, GADD45B, WASHC2A, SACM1L, OC90, SPAG9, LHX6, HSCB, MAGIX, RAB36, MIR4715, SMPD2,
KDM5B, NOLC1, GNA12, ZKSCAN1, BMP2K, DNMT3A, PHF21A, SH3BP5, SCARNA16, MIR636, SLC35B1, NAGPA, EMP3, TMEM87B, RHBDD3, PEX6, ADIPOR1, PLA2G4F, ST6GALNAC6, MIR17HG, ZNF764, THEM6, MIR557, ERCC1, HEXA,
NAA15, ARC, SPTBN5, BCL9L, AHNAK2, DOLK, TMEM65, LOC148696, GAB2, TDP1, UBXN10, COG2, MELTF, DYNC1I2, POFUT3, KCNC1, TRAF4, RANBP1, KDM6B, METTL25, FUT2BP, LEKR1, ATP8B3, ZNF274, SH3BGRL3,
RNU11, SSR4P1, CCR7, SELENOI, DDI2, ARHGAP10, SNORD1B, TUBB1, TES, AAK1, TRIB1, GET4, LAMTOR5, PPBPP2, ZNF646, H3C10, SUPT3H, HSPA13, PAXIP1, TJP3, PTPRN, CXorf65, FMNL1, TOP3B, LRRC32,
UBE2F, NAXD, EGR2, PDPK1, PUS7, SACK1G, ESYT2, SNORD42B, UGDH, LOC100288181, C12orf57, SLFN12, CHRNB4, NEU1, SDSL, EPCAM, RNF10, DEFB135, TMBIM1, MIR1538, LOC647323, DNM1, LOC727710, SPRED3, NBEAL1,
SLC49A3, RUFY3, SRP68, PIK3IP1, H2AC13, TMEM144, HELZ, KLHL21, RUFY2, IGFBP6, SUN2, ECM1, BHLHE40, SRSF2, CAPN1, CAPG, GLB1, N4BP2, POLR1D, DLG4, DRAP1, SLC7A2, CCDC159, FNIP1, INSIG1,
CUTA, NDUFA13, EFL1, CAPNS1, NAPSA, PHF19, WASH3P, LRRC37A3, PNMT, MIR18A, WDR74, SNPH, DIRAS1, TAGLN2, THOC6, CYP51A1, TMEM205, ZNF184, PIGC, CTNNAL1, RCN1, NDRG2, SPMIP3, ELMOD3, MIR155,
HAUS8, RANBP9, SRRM1, LIMK1, THUMPD1, OSBPL7, ZNF341, RAP1B, PAQR3, CLK4, GABPB1-IT1, DDX3X, CASKIN2, DDB1, LOC344967, PTPN9, CTTN, AMOTL1, KHDC1, VIM, USH1G, LGALS1, CST6, MROH6, VTRNA1-1,
HNRNPH1, MIR1260B, SLC38A2, BCAS2, CCDC12, RELT, TRIM65, MTMR9LP, PKP3, NEBL, DCTN2, SLC75A1, SARAF, GCLM, PBDC1, ASPNAT, LRP1, LONRF3, ZBTB7A, GLI3, TMEM132A, CPNE2, SCN1B, SLC5A11, MED15,
UBE2L3, HK2, RBMXL1, PDLIM7, SYTL1, RLF, RANBP6, ANKRD53, CBX6, RIMKLA, VASP, MPP2, LNX2, MYO9B, GRSF1, CROCC, PCIF1, QTMAN, MIR193A, PCSK5, EWSR1, PTPN11, TKT, FIMP1, SPATA12,
IQCN, SLC25A28, ZNF778, ZFP91-CNTF, SYNRG, MGST3, RUNX3, TM4SF19-DYNLT2B, HPD, ZNF668, ACTC1, LAMB3, IL6R, ZBTB47, TNNI3, DAGLA, ZCCHC2, DMTF1, CLCN6, EPC2, SBK1, DNAAF5, RANGAP1, RNF217, MEIOB,
H2AC25, PAFAH1B2, TENT5B, ZNF512B, USP3, ATF3, ITPKC, MIR4648, STX16, MIR142, RESF1, KYAT3, SOD1, SPATA2, MTHFR, ADAT1, PARN, MIR1293, TSEN34, PTPN1, RBMS2, CTSA, ST7, HGSNAT, APOBEC3B,
MYG1, S1PR4, TSR3, MIR194-1, TBC1D15, RNFT2, GPAT3, BHLHA15, HEPH, CNPY3, MYBPHL, CLU, DYNLT4, SLC22A4, TRIP6, SFT2D3, DPY19L4, MSANTD3, CAMTA1, SH3GL1, SLC67A1, ZNF3, TTC9B, MAML2, MIR4301,
HNRNPA2B1, DUSP28, CAVIN1, CLDN9, SAXO2, ATR, MIR22HG, STX16-NPEPL1, SLC45A3, PEX10, LOC153684, POLDIP3, ZYX, PIERCE1, IKBKG, ERBB3, LYPLA2, CTNNA1, PXT1, STK35, AIRIM, MATCAP2, PLEKHB2, ANLN, KAT6A,
GP1BB, KATNB1, PET117, PURB, FLNC, MIR4756, ENO3, CDK5RAP3, SLC39A13, ZNF276, ATXN7L2, DNAJB2, AHNAK, BCL3, PLAUR, MIR4690, MIR4472-2, RASL10B, PCGF1, C19orf12, ADARB1, TNFRSF12A, CHMP4B, ARVCF, SHTN1,
FRG1BP, DICER1, ELL2, MIR4505, MXRA7, LOC644189, RBM27, DGCR8, TUBG2, WDR81, SAT1, NFAT5, SPRING1, EIF4E, PI4KA, ARID3A, ARMH3, TMEM184A, ZNF219, ZBTB43, VPS33A, RAB34, MIR4747, GABARAPL1, ARFGAP1,
DRAXIN, NAE1, SMIM14, ESCO1, SMYD2, FOXN3, FCHSD2, PCCA, MIDN, TRABD, CHEK2, CHCHD4, UBA3, SPDYC, LGALS12, LINC00235, UBE2D1, UTS2B, RPRD1A, PHLDA2, KRT18, GTF3A, LBX2, NME1, TXNDC2,
FKBP10, ZFP69B, ZFP91, SF3A2, ZNF227, MRPS2, DVL2, NUP188, COL5A3, RILP, NSMAF, PRNP, SNAR-G1, HSP90AB1, STAT6, H2AC15, RPL24, MIR4258, C5AR2, FHOD1, ADAM17, HBA1, RBPJ, SSNA1, TSSK6,
TRMT2A, POLD4, PRRT1, ZSCAN31, CLIC3, RRM2, RBM7, KLKP1, ELF1, TLCD1, CRBN, ACOT9, GGN, NDC1, MIR4645, SLC7A1, SPRR2A, ITGA5, NEAT1, CYP3A5, RAB5A, RAPGEF3, DLX4, KDM3A, PPP1R27,
DICER1-AS1, SFN, MSANTD4, STX1A, ZNF771, TENT4A, ELOVL6, PRKAR1B, TRIM8, FADS3, NEK8, GLRX3, SEPTIN2, FAM174C, CKS1B, UBC, KCTD20, ARL1, TIMP1, FGF22, PHF10, HDAC7, KLF10, PLD1, GYPC,
TESC, VAMP5, AP2A2, ANO8, MRPS11, GLRX2, PYY, YPEL4, CEBPA, ARL6IP6, MT2A, FAHD1, RAB13, SACK1A, PCYT2, EEF1A2, EPS15, HS3ST3B1, RPS6KA4, ZC3H7B, AP2M1, SHLD2, OSGIN1, TNFRSF18, BABAM1,
FKBP8, GSTO1, NAA16, PLEKHG4, PKN1, H2BC15, NEK2, DENND4A, CARS1, ROCK1P1, C10orf95, PLEKHJ1, SNORA17B, GTF2IRD1, MDC1, ELF4, GBE1, PLK1, BAD, MIR215, PITHD1, KEAP1, NNMT, ZFTA, BARHL1,
TPK1, SLC9A8, PCMT1, SRGN, CPEB1, TUBB4B, CIZ1, XK, FKBP14, SGMS1, HECA, GPR3, SNORA60, HNRNPU, SPATC1L, FBXO5, ZSCAN32, TM9SF4, TOR1AIP2, NOP14-AS1, JOSD1, WASF2, AURKAIP1, KMT2A, PMF1,
SLC25A45, ANXA2, LOC100287042, RETSAT, EPS8L2, LOC728743, MBOAT7, POLR1G, VPS35L, DMBX1, MARCHF8, USP25, DHRS13, CCDC59, LAMP1, SNORA64, MIR210HG, MDH1B, YTHDF2, MDK, CARHSP1, MIR132, LRRC8B, BAG3, DVL3,
ZNF598, MAFG-AS1, NOXA1, H2BC26, HMGA1, TUBGCP3, SNX16, EMC3, ABCB6, MIR1208, MIR212, SIAH2, DBN1, GNG5, UBE2H, HCFC1R1, MOB3C, ADGRA2, MAF1, FLACC1, ACADVL, ITGAX, PCSK1, MIR4257, ELAVL1,
CD2BP2, NME1-NME2
